# autophagosome organization (GO:1905037)

Organism: Homo sapiens
Source: miEAA, GO Annotations indirect mature

microRNAs (65):
- hsa-miR-17-5p
- hsa-miR-615-3p
- hsa-miR-520c-3p
- hsa-miR-660-5p
- hsa-miR-18b-5p
- hsa-miR-152-3p
- hsa-miR-3666
- hsa-miR-21-5p
- hsa-miR-520a-3p
- hsa-miR-548aj-5p
- hsa-miR-302c-3p
- hsa-miR-454-3p
- hsa-miR-4276
- hsa-miR-148a-3p
- hsa-miR-124-3p
- hsa-miR-7114-3p
- hsa-miR-106b-5p
- hsa-miR-218-5p
- hsa-miR-548g-5p
- hsa-miR-340-5p
- hsa-miR-148b-3p
- hsa-miR-19a-3p
- hsa-miR-4796-3p
- hsa-miR-301b-3p
- hsa-miR-302a-3p
- hsa-miR-548x-5p
- hsa-miR-193b-3p
- hsa-miR-130a-3p
- hsa-miR-22-3p
- hsa-miR-372-3p
- hsa-miR-106a-5p
- hsa-miR-3154
- hsa-miR-520e-3p
- hsa-miR-519d-3p
- hsa-miR-1468-3p
- hsa-miR-3714
- hsa-miR-548f-5p
- hsa-miR-302d-3p
- hsa-miR-548ah-5p
- hsa-miR-7973
- hsa-miR-19b-3p
- hsa-miR-4295
- hsa-miR-3609
- hsa-miR-302b-3p
- hsa-miR-373-3p
- hsa-miR-4771
- hsa-miR-520d-3p
- hsa-miR-20b-5p
- hsa-miR-301a-3p
- hsa-miR-20a-5p
- hsa-miR-93-5p
- hsa-miR-1910-3p
- hsa-miR-520f-3p
- hsa-miR-6511a-5p
- hsa-miR-302e
- hsa-miR-142-5p
- hsa-miR-3613-3p
- hsa-miR-1180-5p
- hsa-miR-548an
- hsa-miR-92a-3p
- hsa-miR-526b-3p
- hsa-miR-130b-3p
- hsa-miR-520b-3p
- hsa-miR-548aw
- hsa-miR-5590-3p
